Compound: fenoprofen
Species: Homo sapiens
Database: DSigDB
Evidence: approved drug, PubChem bioassay activity

Targets (1):
- PTGS1 (prostaglandin-endoperoxide synthase 1): IC50 0.145 uM
